# Met1-linked polyubiquitin deubiquitinase activity

Organism: Arabidopsis thaliana
Source: Gene Ontology annotations
Aspect: molecular function
Evidence codes: IDA direct assay

Catalysis of the hydrolysis of ubiquitin units from Met1-linked (or linear) polyubiquitin chains.

Genes annotated directly (2):
- UBP14 (ubiquitin-specific protease 14): enables, IDA PMID:32859753
- AT1G28120 (ubiquitin thioesterase otubain-like protein): enables, IDA PMID:31491807

Identifier: GO:0061815
Synonyms: cysteine-type deubiquitinase activity, acting on linear ubiquitin; linear ubiquitin specific deubiquitinase activity; Met1 linkage specific DUB; ubiquitinyl hydrolase activity, acting on linear ubiquitin
Parent terms: is a cysteine-type deubiquitinase activity
